Organism: Homo sapiens
Source: Gene Ontology annotations
Aspect: biological process
Evidence codes: IEA electronic annotation; ISS sequence or structural similarity

Genes annotated directly (1):
- TGFB2 (transforming growth factor beta 2): involved in, ISS; IEA

GO term: substantia propria of cornea development
The process whose specific outcome is the progression of a substantia propria of cornea over time, from its formation to the mature structure.
Identifier: GO:1903701
Synonyms: corneal stroma development; stroma of cornea development
Parent terms: is a animal gross anatomical part developmental process
